Organism: Homo sapiens
Source: Harmonizome dataset GO Biological Process Annotations 2025
Set type: biological process
Association: gene-biological process associations from curated gene annotations
Measurement: association by literature curation

Genes (7):
- CCDC39 (coiled-coil domain 39 molecular ruler complex subunit)
- CCDC40 (coiled-coil domain 40 molecular ruler complex subunit)
- DNAAF1 (dynein axonemal assembly factor 1)
- DNAAF19 (dynein axonemal assembly factor 19)
- MEGF8 (multiple EGF like domains 8)
- NPHP3 (nephrocystin 3)
- ZIC3 (Zic family zinc finger 3)

Gene list: determination of digestive tract left/right asymmetry
Determination of the asymmetric location of various parts of the digestive tract with respect to the left and right halves of the organism. The digestive tract is the anatomical structure through which food passes and is processed. (Gene Ontology, GO_0071907)
Link: http://amigo.geneontology.org/amigo/term/GO:0071907
